Compound: PHENETHYL ISOTHIOCYANATE
Species: Homo sapiens
Database: DGIdb

Targets (4):
- DDIT3 (DNA damage inducible transcript 3): NCI
- GSTP1 (glutathione S-transferase pi 1): NCI
- MAPK8 (mitogen-activated protein kinase 8): NCI
- VEGFA (vascular endothelial growth factor A): NCI
